tyrosine phosphorylation of STAT protein (GO:0007260)
Mus musculus, miEAA, GO Annotations indirect mature

microRNAs (26):
mmu-miR-10a-5p, mmu-miR-10b-5p, mmu-miR-1199-5p, mmu-miR-17-5p, mmu-miR-188-5p, mmu-miR-1953, mmu-miR-19b-3p, mmu-miR-203-3p, mmu-miR-204-5p, mmu-miR-211-5p, mmu-miR-223-3p, mmu-miR-23a-3p, mmu-miR-297a-5p, mmu-miR-297b-5p, mmu-miR-297c-5p, mmu-miR-298-5p, mmu-miR-301b-3p, mmu-miR-3079-5p, mmu-miR-3082-5p, mmu-miR-3103-3p, mmu-miR-339-5p, mmu-miR-340-5p, mmu-miR-375-3p, mmu-miR-692, mmu-miR-706,
mmu-miR-709
